octopamine biosynthetic process
Caenorhabditis elegans, Gene Ontology annotations

The chemical reactions and pathways resulting in the formation of octopamine, 1-(p-hydroxyphenyl)-2-aminoethanol. The D enantiomer is about one-tenth as active as norepinephrine and is found in the salivary glands of Octopus and Eledone species.

Identifier: GO:0006589
Synonyms: octopamine anabolism; octopamine biosynthesis; octopamine formation; octopamine synthesis
Parent terms: is a biogenic amine biosynthetic process; is a alcohol biosynthetic process; is a phenol-containing compound biosynthetic process; is a octopamine metabolic process
Aspect: biological process
Evidence codes: IEA electronic annotation; IMP mutant phenotype

Genes annotated directly (2):
- tdc-1 (Tyrosine decarboxylase): involved in, IMP PMID:15848803
- tbh-1 (Tyramine beta-hydroxylase): involved in, IMP PMID:15848803; IEA
